Organism: Homo sapiens
Source: Harmonizome dataset Roadmap Epigenomics Histone Modification Site Profiles
Set type: histone modification site profile
Association: gene-histone modification site profile associations by modification of histone near gene in cell or tissue
Measurement: histone DNA-binding by ChIP-seq

Genes (64):
- ANKZF1 (ankyrin repeat and zinc finger peptidyl tRNA hydrolase 1)
- ARF5 (ARF GTPase 5)
- ATG9A (autophagy related 9A)
- B3GALT4 (beta-1,3-galactosyltransferase 4)
- BANF1 (barrier to autointegration nuclear assembly factor 1)
- C18orf32 (chromosome 18 open reading frame 32)
- CFAP119 (cilia and flagella associated protein 119)
- CUL7 (cullin 7)
- ECM1 (extracellular matrix protein 1)
- EIF1AD (eukaryotic translation initiation factor 1A domain containing)
- EIF4A1 (eukaryotic translation initiation factor 4A1)
- GHRLOS (ghrelin opposite strand/antisense RNA)
- HUS1B (HUS1 checkpoint clamp component B)
- INE1 (inactivation escape 1)
- LIME1 (Lck interacting transmembrane adaptor 1)
- LOC100507577
- MIR1304 (microRNA 1304)
- MIR1322 (microRNA 1322)
- MIR1539 (microRNA 1539)
- MIR4305 (microRNA 4305)
- MIR4706 (microRNA 4706)
- MIR4721 (microRNA 4721)
- MIR4804 (microRNA 4804)
- MIR555 (microRNA 555)
- MIR643 (microRNA 643)
- MIR939 (microRNA 939)
- MIR943 (microRNA 943)
- MIRLET7D (microRNA let-7d)
- MRPL18 (mitochondrial ribosomal protein L18)
- ORMDL2 (ORMDL sphingolipid biosynthesis regulator 2)
- PCP2 (Purkinje cell protein 2)
- POLR2C (RNA polymerase II subunit C)
- PPP4C (protein phosphatase 4 catalytic subunit)
- RAD54L2 (RAD54 like 2)
- RPL41 (ribosomal protein L41)
- SARNP (SAP domain containing ribonucleoprotein)
- SLC23A3 (solute carrier family 23 member 3)
- SNORA10 (small nucleolar RNA, H/ACA box 10)
- SNORA18 (small nucleolar RNA, H/ACA box 18)
- SNORA52 (small nucleolar RNA, H/ACA box 52)
- SNORA54 (small nucleolar RNA, H/ACA box 54)
- SNORA55 (small nucleolar RNA, H/ACA box 55)
- SNORA64 (small nucleolar RNA, H/ACA box 64)
- SNORA77 (small nucleolar RNA, H/ACA box 77)
- SNORD105B (small nucleolar RNA, C/D box 105B)
- SNORD11B (small nucleolar RNA, C/D box 11B)
- SNORD15B (small nucleolar RNA, C/D box 15B)
- SNORD29 (small nucleolar RNA, C/D box 29)
- SNORD30 (small nucleolar RNA, C/D box 30)
- SNORD31 (small nucleolar RNA, C/D box 31)
- SNORD4A (small nucleolar RNA, C/D box 4A)
- SNORD5 (small nucleolar RNA, C/D box 5)
- SNORD83A (small nucleolar RNA, C/D box 83A)
- SNORD88A (small nucleolar RNA, C/D box 88A)
- SNORD88B (small nucleolar RNA, C/D box 88B)
- SNORD91B (small nucleolar RNA, C/D box 91B)
- SNORD97 (small nucleolar RNA, C/D box 97)
- TMED10P1 (transmembrane p24 trafficking protein 10 pseudogene 1)
- TMEM150A (transmembrane protein 150A)
- TNRC6C (trinucleotide repeat containing adaptor 6C)
- TRIM78P
- USP21 (ubiquitin specific peptidase 21)
- ZNF416 (zinc finger protein 416)
- ZNF439 (zinc finger protein 439)

Gene list: H3K36me3_CD4+ CD25- CD45RA+ Naive Primary Cells
